# fat malabsorption

Organism: Homo sapiens
Source: Harmonizome dataset HPO Gene-Disease Associations
Set type: phenotype
Association: gene-phenotype associations by mapping disease genes to disease phenotypes
Measurement: association by data aggregation

Abnormality of the absorption of fat from the gastrointestinal tract. (Human Phenotype Ontology, HP_0002630)

Genes (21):
EPHX1, SBDS, PRSS1, ATP8B1, MTTP, HSD3B7, SPINK1, LIPA, AKR1D1, PEX12, COX4I2, TJP2, SLC10A2, APOB, SAR1B, BAAT, PNLIP, LBR, CYP7B1, ABCB11, AMACR

Link: http://compbio.charite.de/hpoweb/showterm?id=HP:0002630
